microRNA set: positive regulation of protein glycosylation (GO:0060050)
Species: Homo sapiens
Database: miEAA, GO Annotations indirect mature

microRNAs (158):
hsa-miR-544b, hsa-miR-519d-3p, hsa-miR-20b-5p, hsa-miR-6089, hsa-miR-1827, hsa-miR-3929, hsa-miR-498-5p, hsa-miR-302b-3p, hsa-miR-4740-3p, hsa-miR-619-5p, hsa-miR-4733-5p, hsa-miR-3689b-3p, hsa-miR-6764-5p, hsa-let-7b-3p, hsa-miR-6779-5p, hsa-miR-1976, hsa-miR-4476, hsa-miR-6771-5p, hsa-miR-6893-5p, hsa-miR-2467-3p, hsa-miR-4695-5p, hsa-miR-6744-5p, hsa-miR-1261, hsa-miR-6086, hsa-miR-4793-3p,
hsa-miR-940, hsa-miR-4731-5p, hsa-miR-300, hsa-miR-146a-5p, hsa-miR-5089-5p, hsa-miR-485-5p, hsa-miR-8065, hsa-miR-3689c, hsa-let-7a-3p, hsa-miR-6876-5p, hsa-miR-1306-5p, hsa-miR-30c-1-3p, hsa-miR-1915-3p, hsa-miR-6807-5p, hsa-miR-4790-3p, hsa-miR-650, hsa-miR-3122, hsa-miR-5696, hsa-miR-302c-3p, hsa-miR-1255b-5p, hsa-miR-590-3p, hsa-miR-7151-3p, hsa-miR-6799-5p, hsa-miR-144-3p, hsa-miR-17-5p,
hsa-miR-1273h-5p, hsa-miR-520d-3p, hsa-miR-186-3p, hsa-miR-7-5p, hsa-miR-373-3p, hsa-miR-6884-5p, hsa-miR-4478, hsa-miR-483-5p, hsa-miR-450a-1-3p, hsa-miR-6849-3p, hsa-miR-6828-5p, hsa-miR-455-3p, hsa-miR-4726-3p, hsa-miR-377-5p, hsa-miR-4772-3p, hsa-miR-520e-3p, hsa-miR-4729, hsa-miR-6747-3p, hsa-miR-6767-3p, hsa-miR-302d-3p, hsa-miR-3622a-5p, hsa-miR-149-3p, hsa-miR-3913-5p, hsa-miR-4433a-3p, hsa-miR-6883-5p,
hsa-miR-548az-5p, hsa-miR-1255a, hsa-miR-512-3p, hsa-miR-6727-3p, hsa-miR-372-3p, hsa-miR-6077, hsa-miR-26a-5p, hsa-miR-30b-3p, hsa-miR-4728-5p, hsa-miR-6840-3p, hsa-miR-6715b-5p, hsa-miR-6504-3p, hsa-miR-6499-3p, hsa-miR-381-3p, hsa-miR-4269, hsa-miR-4768-3p, hsa-miR-4279, hsa-miR-4715-3p, hsa-miR-106a-5p, hsa-miR-567, hsa-miR-302e, hsa-miR-16-5p, hsa-miR-3612, hsa-miR-7106-5p, hsa-miR-186-5p,
hsa-miR-6746-5p, hsa-miR-3689a-3p, hsa-miR-526b-3p, hsa-miR-6506-5p, hsa-miR-6511a-5p, hsa-miR-4775, hsa-miR-146b-5p, hsa-miR-548t-5p, hsa-miR-106b-5p, hsa-miR-4524b-3p, hsa-miR-5589-5p, hsa-miR-1910-3p, hsa-miR-302a-3p, hsa-miR-9500, hsa-miR-20a-5p, hsa-miR-520a-3p, hsa-miR-520c-3p, hsa-miR-665, hsa-miR-433-5p, hsa-miR-7153-5p, hsa-miR-4666a-3p, hsa-miR-891a-3p, hsa-miR-615-3p, hsa-miR-6079, hsa-let-7f-1-3p,
hsa-miR-4794, hsa-miR-412-3p, hsa-miR-4786-5p, hsa-miR-4781-3p, hsa-miR-664a-5p, hsa-miR-4722-3p, hsa-miR-4438, hsa-miR-4722-5p, hsa-miR-887-5p, hsa-miR-4257, hsa-miR-6778-3p, hsa-miR-188-3p, hsa-miR-98-3p, hsa-miR-6785-5p, hsa-miR-7160-5p, hsa-miR-5011-5p, hsa-miR-4649-3p, hsa-miR-6516-5p, hsa-miR-520b-3p, hsa-miR-4252, hsa-miR-6780a-5p, hsa-miR-6808-5p, hsa-miR-30c-2-3p, hsa-miR-150-5p, hsa-miR-93-5p,
hsa-miR-190a-3p, hsa-miR-192-5p, hsa-miR-3688-5p, hsa-miR-6788-5p, hsa-miR-1227-3p, hsa-miR-6772-5p, hsa-miR-3133, hsa-miR-6513-5p
